icmt
Homo sapiens, Harmonizome dataset GeneRIF Biological Term Annotations

isoprenylcysteine carboxyl methyltransferase. This gene encodes the third of three enzymes that posttranslationally modify isoprenylated C-terminal cysteine residues in certain proteins and target those proteins to the cell membrane. This enzyme localizes to the endoplasmic reticulum. Alternative splicing may result in other transcript variants, but the biological validity of those transcripts has not been determined. [provided by RefSeq, Jul 2008] (NCBI Entrez Gene Database, 23463)

Set type: biological term
Association: gene-biological term associations from literature-supported statements describing functions of genes
Measurement: association by literature curation

Genes (7):
- KRAS (KRas proto-oncogene, GTPase)
- RHOA (ras homolog family member A)
- LMNA (lamin A/C)
- ICMT (isoprenylcysteine carboxyl methyltransferase)
- HSP90B1 (heat shock protein 90 beta family member 1)
- NOTCH1 (notch receptor 1)
- RAC1 (Rac family small GTPase 1)
